Organism: Caenorhabditis elegans
Source: WormBase anatomy annotations

Genes expressed here (36):
- egl-2 (Potassium voltage-gated channel protein eag): uncertain, WBPaper00003771
- eat-20 (Abnormal pharyngeal pumping eat-20): WBPaper00003907
- flp-18 (SVPGVLRF-amide 3): uncertain, WBPaper00024197
- nhr-22 (Nuclear hormone receptor family member nhr-22): uncertain, WBPaper00006194
- mab-3 (Protein male abnormal 3): WBPaper00004324
- unc-103 (Cyclic nucleotide-binding domain-containing protein;Potassium voltage-gated channel unc-103): uncertain, WBPaper00027020
- chn-1 (E3 ubiquitin-protein ligase CHIP): uncertain, WBPaper00006537
- ldb-1 (LIM domain-binding protein 1;LIM interaction domain-containing protein): WBPaper00004360
- crim-1 (Cysteine-rich motor neuron 1 protein;Cysteine-rich motor neuron 1 protein-like): WBPaper00031016
- ceh-13 (Homeobox protein ceh-13): WBPaper00005911
- gly-2 (Alpha-1,6-mannosylglycoprotein 6-beta-N-acetylglucosaminyltransferase): WBPaper00005377
- mab-21 (Protein male abnormal 21): WBPaper00004801
- unc-17 (Vesicular acetylcholine transporter unc-17): WBPaper00049020
- osm-5 (Intraflagellar transport protein 88 homolog): WBPaper00004603
- bbs-5 (BBSome complex member bbs-5): WBPaper00013451
- sop-3 (Mediator complex subunit 1;Mediator of RNA polymerase II transcription subunit 1.1): WBPaper00004616
- cho-1 (High-affinity choline transporter 1): WBPaper00049020
- lov-1 (Location of vulva defective 1): WBPaper00003680
- bas-1 (Aromatic-L-amino-acid decarboxylase): uncertain, WBPaper00024422
- mec-6 (Mechanosensory abnormality protein 6): WBPaper00005591
- rcan-1 (Calcipressin-like protein): uncertain, WBPaper00005829
- dmd-3 (Doublesex- and mab-3-related transcription factor dmd-3): WBPaper00031953
- arl-6 (ADP-ribosylation factor-like protein 6): WBPaper00024444
- mab-20 (Semaphorin-2A): WBPaper00003939
- ins-2 (putative insulin-like peptide beta-type 2): WBPaper00004623
- flp-6 (QQDSEVEREMM): uncertain, WBPaper00024197
- che-2 (WD_REPEATS_REGION domain-containing protein): WBPaper00003761
- pkd-2 (Polycystin-2): WBPaper00003680; WBPaper00004854; WBPaper00031505
- mab-23 (DM domain-containing protein mab-23): WBPaper00005463
- che-13 (Intraflagellar transport protein che-13): WBPaper00005786
- eff-1 (Protein kinase domain-containing protein): uncertain, WBPaper00005122
- unc-130 (Forkhead box protein unc-130): WBPaper00004380
- ida-1 (Receptor-type tyrosine-protein phosphatase-like ida-1): WBPaper00004433
- hsp-43 (SHSP domain-containing protein): uncertain, WBPaper00004387
- unc-18 (Acetylcholine regulator unc-18): uncertain, WBPaper00028400
- arl-13 (ADP-ribosylation factor-like protein 13B): WBPaper00024444

Genes expressed here: WBPaper00024175 (4):
- bbs-1 (BBSome complex member BBS1)
- bbs-2 (BBSome complex member bbs-2)
- bbs-8 (Tetratricopeptide repeat protein 8)
- osm-12 (BBSome complex member bbs-7)

Genes expressed here: uncertain, WBPaper00013489 (13):
- AH6.3 (uncharacterized protein)
- aptf-4 (Transcription factor aptf-4)
- ceh-48 (One cut domain family member)
- ces-2 (Transcription factor ces-2)
- cwp-1 (uncharacterized protein)
- cwp-2 (uncharacterized protein)
- cwp-3 (Coexpressed With Polycystins)
- cwp-4 (Coexpressed With Polycystins)
- egl-46 (Transcription factor egl-46)
- hlh-10 (Helix-loop-helix protein 10)
- srw-140 (G-protein coupled receptors family 1 profile domain-containing protein)
- tbb-4 (Tubulin beta-4 chain)
- twk-9 (Potassium channel domain-containing protein;TWiK family of potassium channels protein 9)

Structure: R2AL
Post-embryonic cell of pedigree V6L.papapaaa, male sensory rays, neuron, striated rootlet.
Identifier: WBbt:0004042
Synonyms: V6L.papapaaa
Parent terms: is a post-embryonic cell; is a R2A; part of ray 2 left
